# hypercoagulability syndrome due to glycosylphosphatidylinositol deficiency

Organism: Homo sapiens
Source: GenCC gene-disease validity submissions

Genes (2):
- PIGW (phosphatidylinositol glycan anchor biosynthesis class W): supportive (autosomal recessive, Orphanet) PMID:27626616
- PIGM (phosphatidylinositol glycan anchor biosynthesis class M): limited (autosomal recessive, Ambry Genetics); limited (unknown, Labcorp Genetics (formerly Invitae)) PMID:16767100 PMID:25293775; supportive (autosomal recessive, Orphanet) PMID:16767100; limited (autosomal recessive, G2P) PMID:16767100; 1 more

Identifier: MONDO:0012465
